Organism: Homo sapiens
Source: DisGeNET, curated associations
Class: Disease or Syndrome

Associated genes (6):
- ELN (elastin): score 0.70; CTD, GENOMICS_ENGLAND; 2 papers
- FBLN5 (fibulin 5): score 0.70; GENOMICS_ENGLAND; 1 papers
- PYCR1 (pyrroline-5-carboxylate reductase 1): score 0.66; CTD, GENOMICS_ENGLAND; 2 papers
- EFEMP2 (EGF-like fibulin extracellular matrix protein 2): score 0.65; GENOMICS_ENGLAND; 1 papers
- LTBP4 (latent transforming growth factor beta binding protein 4): score 0.60; GENOMICS_ENGLAND; 1 papers
- ATP7A (ATPase copper transporting alpha): score 0.40; GENOMICS_ENGLAND; 1 papers

Disease: Cutis Laxa
UMLS: C0010495
